Organism: Homo sapiens
Source: DrugCentral

Targets (6):
- CHRM1 (cholinergic receptor muscarinic 1): pKi 8.252; gpcr
- CHRM2 (cholinergic receptor muscarinic 2): pKi 7.854; gpcr
- CHRM5 (cholinergic receptor muscarinic 5): pKi 7.959; gpcr
- CHRM4 (cholinergic receptor muscarinic 4): pKi 7.955; gpcr
- CHRM3 (cholinergic receptor muscarinic 3): pKi 8.276; gpcr
- HRH1 (histamine receptor H1): pKi 8.237; gpcr

Compound: mequitazine
